Disease: xeroderma pigmentosum group F
Species: Danio rerio
Database: Alliance of Genome Resources disease annotations
Description: A xeroderma pigmentosum characterized by milder symptoms and later onset of skin cancer that has material basis in homozygous or compound heterozygous mutation in the ERCC4 gene on chromosome 16p13.
Identifier: DOID:0110848
Synonyms: Xeroderma Pigmentosum, Complementation Group F; xeroderma pigmentosum, type F; xeroderma pigmentosum, type F/Cockayne syndrome; xeroderma pigmentosum VI; XP6; XPF
Parent terms: is a xeroderma pigmentosum
Evidence codes: IEA electronic annotation

Associated genes (1):
- ercc4 (ERCC excision repair 4, endonuclease catalytic subunit): implicated via orthology, IEA based on ERCC4 (Hsa), Ercc4 (Mmu)
